RANK messenger RNA (RANK mRNA)
Therapeutic Target Database, literature-reported target

Gene: TNFRSF11A
Synonyms: Tumor necrosis factor receptor superfamily member 11A (mRNA); Receptor activator of NF-KB (mRNA); RANK (mRNA); Osteoclast differentiation factor receptor (mRNA); ODFR (mRNA); CD265 (mRNA)
Class: mRNA target
Function: Involved in the regulation of interactions between T-cells and dendritic cells. Receptor for TNFSF11/RANKL/TRANCE/OPGL; essential for RANKL-mediated osteoclastogenesis.

Drugs by highest clinical status
Investigative: ISIS 109525; ISIS 109491; ISIS 109526; ISIS 109524; ISIS 109502; ISIS 109490
